Organism: Macaca mulatta
Source: Gene Ontology annotations
Aspect: cellular component
Evidence codes: IBA biological aspect of ancestor; IEA electronic annotation; ISS sequence or structural similarity

Genes annotated directly (3):
- CDK16 (cyclin dependent kinase 16): part of, IEA; IBA
- CCND1 (cyclin D1): part of, IEA; IBA; ISS
- CDK6 (cyclin dependent kinase 6): part of, IEA; IBA

Genes annotated directly: part of, IEA (19):
CCNA2 CCNC CCNE1 CCNH CCNK CCNL1 CCNL2 CCNQ CCNT1 CCNT2 CCNY CDK12 CDK13 CDK4 CDK5R1 CDK7 CDK8 MNAT1 PCNA

Genes annotated directly: part of, IBA (18):
CCNB2 CCNB3 CCNF CCNG1 CCNG2 CCNI CCNI2 CCNJ CCNJL CCNO CDK15 CDK17 CDK18 CDK9 CKS1B CKS2 CNPPD1 F6ZX38

Genes annotated directly: part of, IBA; IEA (6):
- CCND3 (cyclin D3)
- CDK1 (cyclin dependent kinase 1)
- CDK14 (cyclin dependent kinase 14)
- CDK3 (cyclin dependent kinase 3)
- CDK5 (cyclin dependent kinase 5)
- CDKN1A (cyclin dependent kinase inhibitor 1A)

Further genes annotated to more specific terms (18):
MED13, SNW1, GTF2H5, GTF2H4, GTF2H1, CDK19, CCNB1, CCNA1, RB1, GTF2H3, ERCC2, CCNE2, ERCC3, MED12, LOC701413, CDKN2D, GTF2H2, CDK11

GO term: cyclin-dependent protein kinase holoenzyme complex
Cyclin-dependent protein kinases (CDKs) are enzyme complexes that contain a kinase catalytic subunit associated with a regulatory cyclin partner.
Identifier: GO:0000307
Synonyms: CDK holoenzyme
Parent terms: is a serine/threonine protein kinase complex
Child terms with annotated genes: cytoplasmic cyclin-dependent protein kinase holoenzyme complex (2); cyclin K-CDK12 complex (2); cyclin K-CDK13 complex (2); nuclear cyclin-dependent protein kinase holoenzyme complex (23); cyclin A2-CDK1 complex (2); cyclin A1-CDK2 complex (1); cyclin A2-CDK2 complex (2); cyclin B1-CDK1 complex (2); cyclin D1-CDK4 complex (2); cyclin D2-CDK4 complex (2); cyclin D3-CDK4 complex (2); cyclin D1-CDK6 complex (2); cyclin D3-CDK6 complex (2); cyclin E1-CDK2 complex (2); cyclin E2-CDK2 complex (1); cyclin L-CDK11 complex (4)
